Gene set: RBM10
Species: Homo sapiens
Database: Enrichr library Enrichr Submissions TF-Gene Coocurrence
Set type: genes that most often occur with a transcription factor in gene lists submitted by users
Resource: http://amp.pharm.mssm.edu/Enrichr

Genes (299):
ABCF1, ACIN1, ACLY, ACTB, ACTG1, ACTN4, AHNAK, AKAP8, ALDOA, ANXA2, ARID1A, ATP2A2, ATRX, ATXN2L, AURKB, BCLAF1, BHLHE40, BRD2, CAD, CALR, CCT3, CFL1, CHD4, CHERP, CIRBP,
CNOT1, CPSF6, CTDSP2, DAZAP1, DBN1, DDOST, DDR2, DDX17, DDX21, DDX39A, DDX3X, DDX5, DEK, DHX15, DHX9, DIDO1, DKC1, DNMT1, DPYSL2, DYNC1H1, EEF1D, EEF2, EFTUD2, EIF3A, EIF3B,
EIF3G, EIF4A1, EIF4A2, EIF4A3, EIF4B, EIF4G1, EIF4G2, ELAVL1, EMD, ENO1, EPRS1, EWSR1, FANCA, FASN, FBL, FIP1L1, FLNA, FLNB, FUBP1, FUS, G3BP1, G3BP2, GAPDH, GNAS, GPI,
GTF2I, GTPBP4, HCFC1, HDAC1, HDAC2, HDGF, HDLBP, HMGA1, HMGB2, HNRNPA0, HNRNPA1, HNRNPA2B1, HNRNPA3, HNRNPAB, HNRNPC, HNRNPD, HNRNPDL, HNRNPF, HNRNPH1, HNRNPH3, HNRNPK, HNRNPL, HNRNPM, HNRNPR, HNRNPU,
HNRNPUL1, HNRNPUL2, HOOK1, HOOK2, HSP90AA1, HSP90AB1, HSPA5, HSPA8, HSPA9, HSPB1, HSPD1, HTATSF1, HUWE1, ILF2, ILF3, KHDRBS1, KHSRP, KPNA2, KPNB1, LARP1, LAS1L, LDHA, LMNA, LMNB1, LMNB2,
LRIG1, LUC7L3, MAP4, MATR3, MCM2, MCM3, MCM4, MCM5, MCM6, MCM7, MKI67, MRPL41, MRPS12, MRPS7, MRTFA, MSH6, MYBBP1A, MYH9, NASP, NAT10, NCAPD2, NCOA3, NCOR2, NOLC1, NONO,
NOP2, NOP56, NOP58, NPM1, NUCKS1, NUCLEOLIN, NUDC, NUMA1, NXF1, OGT, PA2G4, PABPC1, PABPC4, PABPN1, PARP1, PCBP1, PCBP2, PDPK1, PGK1, PHGDH, PITRM1, PKM, PKN1, PLEC, PNN,
POLR1B, POLR1G, POLR2A, PPP2R1A, PRDX1, PRKCSH, PRMT1, PRNP, PRPF19, PRPF8, PRRC2A, PRRC2C, PTBP1, PUF60, PUM1, PXDN, RACK1, RALY, RANBP2, RANGAP1, RAVER1, RBBP7, RBM14, RBM15, RBM25,
RBM3, RBM39, RBM5, RBMX, RCC2, RNPS1, RPL12, RPL14, RPL19, RPL24, RPL3, RPL4, RPL7A, RPL8, RPLP0, RPS2, RPS3, RPS4X, RPS5, RPS6, RPS9, RSL1D1, RUVBL2, SAFB, SAFB2,
SART1, SCRIB, SEC16A, SERBP1, SET, SF1, SF3A1, SF3A3, SF3B1, SF3B2, SF3B3, SFPQ, SLC25A5, SLTM, SMARCA4, SMARCC1, SMC1A, SMC4, SND1, SNRNP200, SNRNP70, SNRPA, SON, SPEN, SPTAN1,
SQSTM1, SRRM1, SRRM2, SRRT, SRSF1, SRSF11, SRSF2, SRSF3, SRSF5, SRSF6, SRSF7, SSRP1, STAG2, STIP1, STMN1, SYNCRIP, TAF15, TARDBP, TCOF1, THRAP3, TMPO, TOP1, TOP2A, TPI1, TPR,
TRA2A, TRA2B, TRAF3, TRIM28, TUBA1B, TUBB, TUBB4B, TUFM, U2AF1, U2AF2, UBA1, UBAP2L, UBTF, UPF1, VCP, VIM, XPO1, XRCC6, YBX1, YBX3, YWHAE, YWHAZ, ZC3H18, ZC3H4
